Organism: Danio rerio
Source: FishEnrichr library GO Biological Process GeneRIF
Set type: genes linked to the term through PubMed papers that mention both

Genes (9):
100885853 192346 dhx37 dre-mir-137-1 dre-mir-137-2 fmr1 nptx2a nrxn2a rest

Set: regulation of synaptic activity (GO:0060025)
